GO term: calmodulin-activated dual specificity 3',5'-cyclic-GMP, 3',5'-cyclic-AMP phosphodiesterase activity
Species: Rattus norvegicus
Database: Gene Ontology annotations
Description: Catalysis of the reactions: 3',5'-cyclic AMP + H2O = AMP + H+ and 3',5'-cyclic GMP + H2O = GMP + H+; this activity is activated by binding to calcium-bound calmodulin.
Identifier: GO:0004117
Parent terms: is a 3',5'-cyclic-AMP phosphodiesterase activity; is a 3',5'-cyclic-GMP phosphodiesterase activity
Aspect: molecular function
Evidence codes: IBA biological aspect of ancestor; IDA direct assay; IEA electronic annotation; ISO sequence orthology; ISS sequence or structural similarity

Genes annotated directly (3):
- Pde1c (phosphodiesterase 1C): enables, IDA PMID:19741056; IDA PMID:7568196; IBA; IEA; 1 more
- Pde1a (phosphodiesterase 1A): enables, IEA; ISO
- Pde1b (phosphodiesterase 1B): enables, ISS; IBA; IEA; ISO
